Transcription factor: FOXI3 (forkhead box I3)
Species: Homo sapiens
Database: ChEA3 tissue library, upper GI
Content: genes co-expressed with the factor in samples of this tissue

Co-expressed genes (300):
HMGB2, USP2, ITFG2, NPHP3-ACAD11, RAD51AP1, RP3-384D21.2, RP11-1074O12.1, GAL3ST3, UBE2C, RP11-90P5.1, RP11-129B9.1, CKS1BP7, KIF18A, ING1, RP11-40H20.5, PHF21B, BIRC5, DLGAP5, BRDT, AC005014.5, ID2, PNPLA5, RPL7P31, RP11-231N9.1, SV2B,
OSBPL11, CTD-2528L19.3, PPIAP11, RP11-644F5.17, AC008280.1, RP11-715J22.1, NUF2, H4C3, RP11-341D18.6, RPS4XP4, AC156455.2, U40455.1, PSRC1, AC005189.6, RPL7AP8, DZIP1L, BCL2L12, RPS7P13, KIF4B, TRAPPC14, OR5BE1P, ARHGAP19, ENSAP2, CXorf65, OTX2,
RP11-509M23.1, PIP5K1P1, HNRNPA1P72, GTSE1, SUMO2P16, HSP90AA6P, RPL5P3, RP1-206D15.5, RP11-228G3.1, EEF1A1P30, RP11-218F4.2, SMC4, RNF8, HJURP, RBMX2P5, RP13-1032I1.10, GMEB1, RP11-385J1.3, CKAP2, SRMP2, RP11-567M21.3, MAD2L1, CCL15, SLX9, ZNF215,
TPRKB, RP11-187C18.3, TNN, NCAPGP1, RPL29P2, SHCBP1, UBE2T, CDKN3, AC003006.7, JSRP1, DCLRE1B, HNRNPCP1, CDCA4, CCN2, MAGI2, RPS15AP5, SRFBP1, ZNF565, CDCA3, RP4-566D2.1, SUGT1P2, GABRB1, RP11-340E6.1, PARPBP, TNFAIP6,
RP11-118H4.1, KCTD17, VCPKMT, IL11, ATAD5, SH2D3C, HMGB1P31, NDC80, KIF2C, NOS3, C17orf58, KNSTRN, RPL30P2, RP11-402J6.3, KIF20B, RPL7P19, SLC24A1, SLC67A1-AS, CDK1, AC004692.5, GTF2E1, MC2R, RPL12P10, PDE6C, RP3-375P9.2,
OLFML1, MXD3, XKR5, PFN4, TICRR, PTTG1, AC243687.1, RNF212, RP11-153M3.1, NLGN3, SETP9, METTL4, TLX3, RPS3AP43, AC093716.1, AC011530.4, RGPD2, RP11-44N17.2, CTC-554D6.1, ZNF836, ARHGEF33, ZSCAN10, PMS2P7, RP11-481K16.2, PRC1,
DNAJC5G, CSMD2, HNRNPA1P16, CCDC77, RP11-555K12.1, HOXA13, RP11-74E24.2, KIAA0753, RP11-5P22.1, RP11-157K17.5, ZNF833P, NEIL3, SPDL1, PABPC1P3, DNAH9, ZNF624, AASDHPPT, FTH1P15, POLR3K, LRRC9, RP11-113A11.1, UBL7, RPL7P10, MRPL30, CALM1P1,
ZNF623, BEST4, ASPM, RPS29P6, RP11-278C7.1, PIWIL1, SLF1, MTERF3, ACSBG1, SGO1, PRR11, RPA3, SLC16A9, YWHAQP5, HSPH1, RP11-386M24.4, C1orf35, RP11-567O18.1, LLPAC-136A2.1, CENPF, CMC2, LPAL2, ZNF517, H1-1, TNFSF9,
MTND2P11, RP11-504P24.5, RP11-395M19.1, UQCRHL, RP11-568J23.1, ZNF277, CCDC167, NUSAP1, SLFN12, DIAPH3, SERPINA12, ZNF284, ERI2, RUMY1, LPXN, RP11-350O14.18, CHRNA5, EFHC1, CDHR4, RD3, EFCC1, APOLD1, AC027612.3, RNF150, AC002366.3,
FAM3C2P, SCX, KIF18B, RP1-22N22.1, KIF15, TOP2A, AADAC, DDX50P1, ARHGAP11A, RP11-267M23.6, AC006335.11, DPY30, C21orf58, SUMO2P17, DAB1, DNAI1, DEPDC1, DNMT3B, CENPE, DNHD1, WDR31, RLIMP1, RFXAP, ARHGAP39, NDUFB1P2,
DRD2, VENTXP4, DDX39A, GPR17, SPC25, RPL22L1, RPSAP9, TCERG1L, MCHR2, TBCCD1, CENPW, RNASEH2A, PAPOLA, PEX13, RP11-175P19.2, TMEM174, RPSAP49, ASXL2, LYPLAL1, UNC45B, CEMP1, NPM1P52, HSPE1P25, CTD-2561J22.2, ACD,
RP11-290L1.4, RP11-175B9.2, ACVR2B, SGCG, KLF17, LRRC74B, RPS15AP11, LARP7, STK11IP, RP11-481N16.1, SYT2, NEK5, CKS1B, CIB4, RBM48, FBXO22, TRNT1, MOK, HROB, RP11-455G16.1, ZNF732, ZNF582, ZNF182, TMEM190, PCGF1
